DGIdb Drug Targets 2026
Organism: Homo sapiens
Source: Harmonizome
Sets of proteins targeted by drugs by data aggregation

## ALFENTANIL HYDROCHLORIDE
Genes: OPRM1

## IRON CARBONYL
Genes: HFE

## [125I]NEUROMEDIN U-23 (RAT)
Genes: NMUR1, NMUR2

## TERIPARATIDE
Genes: PTH1R, PTH2R, PTH

## MK-8033
Genes: MST1R, MET

## BEZAFIBRATE
Genes: PPARA, PPARD, PPARG

## LYSERGIC ACID
An ergoline alkaloid comprising 6-methylergoline having additional unsaturation at the 9,10-position and a carboxy group at the 8-position. (Chemical Entities of Biological Interest Ontology, CHEBI_6604)
Genes: HTR1D

## ENDOTHELIN-2
Genes: EDNRA

## GLYH-101
Genes: CFTR

## TP3 IMMUNOTOXIN
Genes: COIL

## GNE-7883
Genes: TEAD3, TEAD2, TEAD4, TEAD1

## BAZEDOXIFENE
Genes: IL6ST, IL6R, ESR2, ESR1

## [3H]N-METHYL-SSR504734
Genes: SLC6A9

## CETRORELIX
Genes: HSPD1, SERPINE1, GNRHR

## SH045
Genes: TRPC7, TRPC3, TRPC6

## SEROTONIN
A primary amino compound that is the 5-hydroxy derivative of tryptamine. (Chemical Entities of Biological Interest Ontology, CHEBI_28790)
Genes: TSPAN5, ERICH3, MAOB

## ROTIGOTINE
Genes: DRD4, DRD3, DRD5, DRD2, DRD1, HTR1A

## RAMELTEON
Genes: MTNR1A, MTNR1B

## GTP-14564
Genes: FLT3, CSF1R, PDGFRB, KIT

## MAROPITANT CITRATE
Genes: TACR1

## MK3207
Genes: CALCRL

## VMIP-III
Genes: CCR4

## I-C11
Genes: PTPN22, PTPN1

## SBC-115,337
Genes: PCSK9

## MNI-135
Genes: GRM2

## [111IN,90Y]DOTA-OC
Genes: SSTR3, SSTR5, SSTR2

## INSULIN LISPRO
Genes: INSR

## LIVE ATTENUATED INFLUENZA VACCINE
Genes: MARCHF8

## TM30089
Genes: PTGDR2

## [3H]EYF
Genes: NPFFR2

